Organism: Homo sapiens
Source: ChEA3 tissue library, breast
Content: genes co-expressed with the factor in samples of this tissue

Co-expressed genes (300):
COMMD8, XRCC4, VTA1, ZCCHC10, VDAC3, MZT1, NDUFS4, COPS4, AASDHPPT, CDC26, TIPRL, MED7, LZIC, IPO11, ATG4C, KGD4, DCK, TXNDC9, SNX6, MRPL50, AK6, KIAA1586, PCMT1, MRPL39, CAAP1,
TPRKB, GPN3, ATF1, MED31, TTC27, LSM6, SNX2, C18orf54, IMPA1, RPAP3, RBM18, DIMT1, TRMT10C, TDP2, AGPAT5, TFB2M, DYNC1LI1, MKKS, ARL6IP6, ATP6V1D, VBP1, PSMA2, MAT2B, HPF1, MRPL18,
LRRC40, NAE1, MAK16, MRPL15, PPP2R3C, PCNP, LYSMD3, SARNP, TAF9, GOLT1B, CACYBP, SKP1, BORA, NDUFAF4, VPS26A, TMEM126A, RLIG1, PDCD10, COQ2, ASNSD1, AZI2, CKS2, CWC27, YWHAE, PBK,
COPS2, CASP3, C3orf38, GLRX2, GLMN, GON7, POLR3G, RARS1, KATNA1, NXT2, CKAP2, SMIM15, PAK1IP1, EIF1B, C1D, ARMC1, VPS29, MRPS31P4, NOP10, NEDD1, STRAP, NDUFB3, ADPRM, C11orf58, DPH3,
LAMTOR3, OBI1, GLRX3, SMNDC1, MRPL13, TEX30, STAM, PARK7, CHCHD4, MAGOHB, HMGN4, NOC3L, BLZF1, MAPRE1, TRMT10A, ERCC8, DNAJC8, BRMS1L, LTV1, PRMT3, PRDX6, NUDCD1, TCP1, RNF138, RPA1,
ANAPC10, TMEM70, PRIMPOL, CHAC2, SNRNP40, VAMP7, SETD9, SLF1, OIP5, MAD2L1, EIF2S1, MED21, DDX50, ACYP1, MTPN, CCT8, MMADHC, HCCS, CMC1, UBE2V2, KBTBD3, MTRF1L, PPID, FPGT, TMEM126B,
CCNB1, MNAT1, NIPSNAP3A, RNF2, TTK, PTTG1, PEX3, UBE2K, EEF1E1, ATP5MK, CDK7, WDSUB1, SPRTN, RPF2, DCUN1D5, COMMD10, ORC3, C2orf76, RPF1, CAPZA1, SIRAL1, CDC23, GHITM, TMEM60, TBCE,
KIF2A, SEPTIN7, FARS2, KPNA3, RAB28, DAD1, GNPDA2, OXSM, SNX16, ALKBH1, PARPBP, AL022067.1, C4orf46, MRPS22, TVP23B, SDHB, DCLRE1A, DEPDC1B, SDHD, ZNF367, DEPDC1, TFAM, MED30, HAT1, DYNLL1,
RECQL, BBS7, ZFAND1, TBC1D23, RPP40, SVBP, ATP5PB, CDKN3, COX10, ABCE1, METTL4, RPA2, NAP1L1, POC5, RNF6, STAG3L4, FUNDC1, SNW1, PAIP2, PSMD14, CCDC28A, NDUFA6, YEATS4, MAD2L1BP, ZW10,
MTMR2, PRIM1, CENPQ, TMX1, TBPL1, GRSF1, SRFBP1, DPCD, UCHL5, KNSTRN, ARPC5, CDC25C, RP11-717K11.2, UTP15, MRPL44, CUL2, TRMT11, GGH, FGFR1OP2, ALKBH8, NEIL3, STARD3NL, ATPSCKMT, POLR3F, ASF1A,
SF3B6, MSANTD3-TMEFF1, ATG3, RAB32, TCAIM, FBXO8, WDCP, CUL5, SHLD3, ARL14EP, C5orf34, C1QBP, ABHD10, EIF5A2, NKIRAS1, FAM114A2, RBM45, CYCS, SCFD1, PFDN1, CCNH, UBE2E1, MRPS14, PSMD10, PPP6C,
RAB9A, CDK1, C1orf52, DERL2, OPA1, PTGES3, CEP55, UBLCP1, UMAD1, ARL6, CCNB2, HSPA14, MSANTD3, MRPS27, NUFIP1, UIMC1, ABRAXAS2, UQCRH, UFSP2, DUSP12, JKAMP, TMEM167A, SCOC, CTA-253N17.1, PSMA1

Transcription factor: THAP1 (THAP domain containing 1)
